Organism: Homo sapiens
Source: ChEA3 tissue library, adipose
Content: genes co-expressed with the factor in samples of this tissue

Co-expressed genes (300):
NHEJ1, ZNF222, ALKBH3, SLC25A17, KLHL12, AIRIM, ATG4A, RRP36, KRABD1, FAM114A2, MRPL47, MRPS22, PHOSPHO2, NAE1, PRPF4, YRDC, MRPS10, PCGF1, CCNB1IP1, TFB2M, ATG16L1, EIF2B3, PLRG1, SLC25A3, ZNF45,
PES1, TRIT1, IFT46, OGFOD1, VCP, INTS9, NIF3L1, VBP1, UQCRC1, SUGCT, CLNS1A, AC068533.7, EIPR1, SAMM50, UBE2F, SCFD2, PRPSAP2, TRMT61B, SNX17, SAAL1, SEC23A, ZNF502, MRPL17, POT1, GTF3C6,
DDX47, NSMCE2, MRM3, CCT3, FDXACB1, GTF2H3, ZHX1-C8orf76, UTP15, ZNF670, NSMCE1, TMED1, MUL1, SLC25A32, ZNF622, HYLS1, AQP11, ZNF143, MRPL39, TMEM59, SLC25A12, LRRC23, INTS14, COG4, NAA50, STK32C,
NUP133, CCNG1, ATRIP, C1orf50, QNG1, TRIAP1, AP1S1, SAE1, RFXANK, NSL1, PARN, WDR83, PPP1R8, SNRPD2, CCDC167, FASTKD1, ANO10, METAP1, ZNF223, FSAF1, ZNF416, ZNF18, PAFAH2, HROB, ZFP69,
CSTF2, RAP1GDS1, NUP88, ZBTB49, HELQ, FBXO8, TEX264, CIAPIN1, LIPT2, KEAP1, FRRS1, TATDN3, ENOX1, DYRK4, MKRN2, IMPACT, JMJD4, MRPS27, ABCB7, LNP1, SHLD1, VRK1, ZNF30, PAK1IP1, ZNF576,
PMS2, PKIA, MTFR1, BBS4, ATP5MF-PTCD1, RMC1, TBCC, GART, OXSM, SEC23B, GCAT, UBE3C, MSANTD3-TMEFF1, IPPK, ZMAT2, MPHOSPH6, ELL3, DDX24, FARS2, GNPAT, POLR1B, DIABLO, TMEM183A, ASL, BUD31,
HYAL3, PPIB, EIF3I, PTDSS1, CCDC43, SLC39A9, TACO1, SMYD5, MRPS35, GET3, CHURC1-FNTB, TRAF3IP2, HTRA2, ALKBH1, WDR25, LENG1, BCCIP, ZSCAN20, PUS3, HSF2BP, C1QBP, BNIP1, USP39, PEX11G, DPCD,
MED20, ST3GAL4, SPAG7, AFG3L2, NECAP1, TIMM22, SLC35D2, APTX, MRPL30, GTF3C3, TMEM223, CLP1, SNRNP40, RTCB, SLC25A13, XPNPEP1, CREB3L4, RPP40, DEAF1, EXT2, ZNF461, SMG8, CLPB, PSMD10, AASDH,
ACTR1A, DCPS, CHCHD6, APEH, NSF, ALG8, ZNF132, FDXR, PEX12, FASTKD3, MLH1, LIN9, UNG, PRUNE1, LARS1, TMEM117, DUS2, SELENOS, C1orf74, TMEM101, ABCF2, LEMD3, MORN2, RP11-343C2.11, CCT7,
EXOSC5, DCAF6, OAT, ZFP1, CDK20, TMX2, STEEP1, GRSF1, ATP5PD, MAIP1, MRPL45, CETN2, GLRX3, RARS1, GLO1, CHCHD7, DDX20, MAGT1, MMADHC, PPP2R5D, TG, ATP5PB, KDM1B, NDC1, VDAC3,
AIMP1, MRTO4, TMEM147, REEP3, KYAT3, ZNF485, FBXO28, UMPS, PSMC4, KRT10-AS1, POLR1E, NT5M, SUPV3L1, STRA13, PMF1-BGLAP, CISD1, THYN1, E2F6, PNPO, ZSWIM3, RTN4IP1, SRXN1, COPZ1, KARS1, DOLK,
DNAJA2, PDSS1, ZW10, PARS2, POP1, PDCD2, TARBP2, DCP1B, TOMM70, CCDC47, TMEM38A, BBS7, WASHC3, VPS25, CCDC51, TRUB1, CCDC134, MTCP1, STOML2, SPATA31H1, PKIG, GTPBP8, FASTKD2, ZNF530, MAD2L1BP

Transcription factor: TCFL5 (transcription factor like 5)
